InterPro Predicted Protein Domain Annotations
Organism: Homo sapiens
Source: Harmonizome
Protein domains predicted for gene products based on sequence similarity to known domain signatures

## X opioid receptor
Genes: OPRL1

## Malic enzyme, conserved site
Genes: ME1, ME2, ME3

## USP8 interacting
Genes: RNF41

## G6B family
Genes: MPIG6B

## UDP-galactose transporter
Genes: SLC35A1, SLC35A2, SLC35A3, SLC35A5

## Leucine-rich glioma-inactivated , EPTP repeat
Genes: ADGRV1, LGI1, LGI2, LGI3, LGI4, TSPEAR

## Nuclear receptor coactivator
Genes: NCOA1, NCOA2, NCOA3

## PiggyBac transposable element-derived protein
Genes: ERCC6-PGBD3, PGBD1, PGBD2, PGBD4, PGBD5

## ArgE/DapE/ACY1/CPG2/YscS, conserved site
Genes: ACY1, CNDP1, CNDP2

## Coatomer, WD associated region
Genes: COPA, COPB2

## Potassium channel, voltage dependent, Kv4.2
Genes: KCND2

## Transmembrane protein 74
Genes: TMEM74

## DNA topoisomerase, type IIA
Genes: TOP2A, TOP2B

## Suppressor of cytokine signalling 7
Genes: SOCS7

## Chromatin associated protein KTI12
Genes: KTI12, PSTK

## Neuromedin U receptor, type 2
Genes: NMUR2

## Molybdenum cofactor biosynthesis C
Genes: MOCS1

## Molybdenum cofactor biosynthesis protein A
Genes: MOCS1

## Putative esterase
Genes: ESD

## Sin3 associated polypeptide p18
Genes: SAP18

## Ephrin type-A receptor 8
Genes: EPHA8

## ClpP, active site
Genes: CLPP

## Protein phosphatase methylesterase, eukaryotic
Genes: PPME1

## Acylphosphatase
Genes: ACYP1, ACYP2

## Xanthine/uracil permease
Genes: SLC23A2

## Hepatocyte growth factor
Genes: HGF

## Potassium channel, inwardly rectifying, Kir1.3
Genes: KCNJ15

## K/Cl co-transporter
Genes: SLC12A4, SLC12A5, SLC12A6, SLC12A7

## DAZ associated protein 2
Genes: DAZAP2

## Molybdate-anion transporter, animal type
Genes: SLC61A1

